Organism: Homo sapiens
Source: Harmonizome dataset DISEASES Text-mining Gene-Disease Association Evidence Scores
Set type: disease
Association: gene-disease associations from automated text-mining of biomedical literature
Measurement: association by text-mining

Genes (374):
PLAT TNNT2 MB ACE TNNI3 ITGA2B PLG PIK3C2A CRP CKB CKMT1A CKMT2 CKMT1B FABP3 UBAP1 NPPA CKM F3 SERPINF2 SERPINC1 GOT2 INS LDHA SELP AMH
ETV3 LDHAL6B SERPINE1 NPPB LDHAL6A IL6 MGAM GOT1 MMP9 F2 VWF PPBP LDHB APOB LDHC CD34 PLAU TNF PROM1 LDB3 APOA1 ALB KNG1 F7 NOS3
PF4 CXCL12 ICAM1 ADM SOD2 REN CD40LG TFPI GATA4 EDN1 MPO MMP2 PAPPA PNMA2 LPA GPX1 GPX5 PYGB GPX4 F5 TIMP1 PYGL IL10 SELE CDH5
FGF2 HBA2 PYGM F12 HBA1 AKT1 IRF6 CASP3 INTS11 MMP1 CYP2C19 VCAM1 HP HPR GJA1 CA3 IL1B SHC2 ADRB1 CCL2 SMUG1 THBD COG2 GDF15 SULT4A1
SAA1 PER1 F8 AVP BAX MLC1 TMSB4X VEGFA DNASE1 KDR JKAMP PRIMA1 PRRC2A HLA-DOB KMT2A MYL3 CXCL8 CAT NR3C2 PROS1 IGLV3-9 PGF ERAS TSPO SLC6A15
MEF2C APOE MARCHF11 BBS2 ITGB3 MTHFR HMOX1 ANXA5 DCPS CD79A PTGS2 ALDH4A1 PER2 SLC36A3 OLR1 HAND2 ANGPT1 SAMD4B PRAMEF20 TLR4 MMP3 SELL HRG SERPINB6 IGF1
PTGIR MCAM DNTT ITGA2 AIRE PON1 FN1 LEP CPB2 CD68 CA5B EFS AGTR1 TRIP12 GOLPH3 EDNRA BET1 SEBOX KRT3 AARD CST3 PARP15 PER3 IL18 SERPINA5
SCN5A GCG MIF ADRB2 F10 MPIG6B APOA5 GRK2 HBD RETN CTF1 MMP8 NPY CP STAT3 HIF1A IGLV2-8 ADAMTS13 ACAP3 LST1 F9 IL1RN TAF1 CTNS TXNL1
F2R HSPD1 LCN2 DDA1 MME ATP12A ATP4A UAP1 DNASE2B CCDC27 DNAJC5 TIMP4 PPT1 ESAM HMGCR WAPL ITGAM TFG HBB SCGB1D2 C18orf54 HAND1 FLT1 FBXL20 COL1A2
FTH1 POMC FBL GDA TNC SAMD11 NANP CD59 COX6A2 BSG TNFRSF11B NCR3 LARS1 TNFSF4 CADM1 SELPLG FTL ELANE TNFRSF14 C16orf82 TGFB1 C5AR1 C4A CD40 PLA2G2A
CKLF ARL5A NPPC PLA2G10 FBLL1 DPP4 GP1BA DTNA GHRL P2RY12 PRSS21 MGP LPL GNB1 SERPIND1 MYH6 CD4 UTS2 PLN LATS2 OR13F1 PCDHA10 ELP1 POU2F1 CYGB
TCHP ABCA7 SIX4 EDN2 NPR1 GUCY2C TXNL4B HTRA2 CSF3 GP6 FANCB CMA1 CAVIN4 LPAL2 PLA2G1B PPARG ALDH2 TIMP2 MET C1QTNF9 TXNDC17 CARD17P CX3CR1 PROCR NANOG
IL6R CDIPT TAC1 TLR2 ADM2 LDLR IL18BP ABCC9 ACE2 AGT SRI APLNR PRSS30P SCNN1D COX6A1 HLA-DMA MARCHF1 LXN ADAMTS4 GSTCD IGLL5 VASP WRNIP1 MMP13 TNFRSF25
GLG1 DAXX IGLV9-49 CLEC2B TF IGLV2-14 PTH CREM GJA4 TAB1 IGFBP1 PSME4 ATP5PF EXOSC4 CD36 SERPINA3 SAA2 UBR5 CALCA HMGB1 SORBS2 LAG3 IL2RA ECI1 HCN4
HSPA4 EPO TTR JAK2 BRINP3 DECR1 MIER1 ITGB1BP2 RAMP3 OR10T2 ST7L HCCAT5 S100A8 NOX5 FBF1 EEF1A2 DLL1 TXN CETP KLHL17 ATP1B2 NPFF PF4V1 EDN3

Gene list: acute myocardial infarction
